Gene set: GOBP_RENAL_SODIUM_EXCRETION
Species: Homo sapiens
Database: MSigDB 2026.2.Hs, GO biological process
Description: renal sodium excretion
Exact source: GO:0035812

Members (7):
- AGT (angiotensinogen)
- NPR1 (natriuretic peptide receptor 1)
- CORIN (corin, serine peptidase)
- EDNRB (endothelin receptor type B)
- NPPB (natriuretic peptide B)
- AGTR1 (angiotensin II receptor type 1)
- SPX (spexin hormone)
